Phenotype: abnormal mitotic spindle morphology
Species: Mus musculus
Database: Mouse Genome Informatics, Mammalian Phenotype annotations of single-gene genotypes
Description: any structural anomaly in the formation of the ellipsoidal (bipolar) collection of fibers visible during nuclear division and cytokinesis responsible for accurate segregation of chromosomes during mitosis
Identifier: MP:0009760
Synonyms: abnormal mitotic spindle apparatus; abnormal mitotic spindle fibers
Parent terms: is a abnormal mitosis

Genes whose perturbation gives this phenotype (34):
- Aurka (aurora kinase A): Aurka<tm1.2Tvd>/Aurka<tm1.2Tvd> PMID:19075002; Aurka<Gt(XQ0149)Wtsi>/Aurka<Gt(XQ0149)Wtsi> PMID:18801727; Aurka<tm1.2Sbsn>/Aurka<tm1.2Sbsn> PMID:18345035
- Aurkb (aurora kinase B): Aurkb<tm1.2Mama>/Aurkb<tm2.2Mama> PMID:21613325; Aurkb<tm1.1Mama>/Aurkb<tm1.1Mama> PMID:21613325
- Birc5 (baculoviral IAP repeat-containing 5): Birc5<tm1Vaux>/Birc5<tm1Vaux> PMID:11084331
- Btrc (beta-transducin repeat containing protein): Btrc<tm1Paga>/Btrc<tm1Paga> PMID:12791266
- Bub1 (BUB1, mitotic checkpoint serine/threonine kinase): Bub1<tm1.1Tvd>/Bub1<tm1.1Tvd> PMID:19117986
- Bub1b (BUB1B, mitotic checkpoint serine/threonine kinase): Bub1b<tm3.1Jvd>/Bub1b<+> PMID:31738183; Bub1b<tm2.1Jvd>/Bub1b<+> PMID:31738183; Bub1b<tm1Jvd>/Bub1b<tm3.1Jvd> PMID:31738183; 2 more
- Ccp110 (centriolar coiled coil protein 110): Ccp110<tm1.2Asw>/Ccp110<tm1.2Asw> PMID:26965371
- Cdk5rap2 (CDK5 regulatory subunit associated protein 2): Cdk5rap2<an>/Cdk5rap2<an> PMID:20460369; Cdk5rap2<Gt(RRF465)Byg>/Cdk5rap2<Gt(RRF465)Byg> PMID:20627074
- Cep135 (centrosomal protein 135): Cep135<em2Mama>/Cep135<em2Mama> PMID:34237032
- Cep57 (centrosomal protein 57): Cep57<em1Jvd>/Cep57<em1Jvd> PMID:30035751
- Cep63 (centrosomal protein 63): Cep63<Gt(EUCE0251h11)Hmgu>/Cep63<Gt(EUCE0251h11)Hmgu> PMID:26158450
- Col1a1 (collagen, type I, alpha 1): Col1a1<tm11(tetO-Nup88)Jvd>/Col1a1<+> PMID:26731471; Col1a1<tm13(tetO-Nup88)Jvd>/Col1a1<+> PMID:26731471
- Cpap (centrosome assembly and centriole elongation protein): Cpap<tm1a(EUCOMM)Wtsi>/Cpap<tm1a(EUCOMM)Wtsi> PMID:23166506
- Ctnnd1 (catenin delta 1): Ctnnd1<tm1Abre>/Ctnnd1<tm1Abre> PMID:18809907
- Eml1 (echinoderm microtubule associated protein like 1): Eml1<heco>/? PMID:24859200
- Fbxo5 (F-box protein 5): Fbxo5<tm1Dlim>/Fbxo5<tm1Dlim> PMID:16809773
- Haus6 (HAUS augmin-like complex, subunit 6): Haus6<tm1.2Sdwb>/Haus6<tm1.2Sdwb> PMID:27052165
- Katnb1 (katanin p80 (WD40-containing) subunit B 1): Katnb1<tm1a(EUCOMM)Hmgu>/Katnb1<tm1a(EUCOMM)Hmgu> PMID:25521379
- Kif18a (kinesin family member 18A): Kif18a<gcd2>/Kif18a<gcd2> PMID:25824710
- Lats1 (large tumor suppressor): Lats1<tm1Noj>/Lats1<tm1Noj> PMID:23230145
- Magoh (mago homolog, exon junction complex core component): Magoh<Mos2>/Magoh<+> PMID:20364144
- Mcph1 (microcephaly, primary autosomal recessive 1): Mcph1<tm1.1Zqw>/Mcph1<tm1.1Zqw> PMID:21947081
- Nin (ninein): Nin<tm1d(EUCOMM)Hmgu>/Nin<tm1d(EUCOMM)Hmgu> PMID:30923192
- Nusap1 (nucleolar and spindle associated protein 1): Nusap1<tm1.1Gcm>/Nusap1<tm1.1Gcm> PMID:20807801
- Pcnt (pericentrin (kendrin)): Pcnt<Gt(RRU388)Byg>/Pcnt<Gt(RRU388)Byg> PMID:25220058
- Pkhd1 (polycystic kidney and hepatic disease 1): Pkhd1<tm1Som>/Pkhd1<tm1Som> PMID:19959710
- Plk1 (polo like kinase 1): Plk1<Gt(RRR358)Byg>/Plk1<Gt(RRR358)Byg> PMID:18794363
- Prickle1 (prickle planar cell polarity protein 1): Prickle1<tm1Nue>/Prickle1<tm1Nue> PMID:19706528
- Snhg15 (small nucleolar RNA host gene 15): Snhg15<tm1Nju>/Snhg15<tm1Nju> PMID:32483152
- Tle6 (transducin-like enhancer of split 6): Tle6<tm1Lil>/Tle6<tm1Lil> PMID:25208553
- Tpx2 (TPX2, microtubule-associated): Tpx2<Gt(D028B03)Wrst>/Tpx2<Gt(D028B03)Wrst> PMID:22266221
- Tubg1 (tubulin, gamma 1): Tubg1<tm1Sts>/Tubg1<tm1Sts> PMID:15893303
- Usp44 (ubiquitin specific peptidase 44): Usp44<tm1.2Pjgl>/Usp44<tm1.2Pjgl> PMID:23187126
- Wdr62 (WD repeat domain 62): Wdr62<Gt(AF0003)Wtsi>/Wdr62<Gt(AF0003)Wtsi> PMID:24875059
